Organism: Rattus norvegicus
Source: miEAA, miRWalk GO mature

microRNAs (3):
rno-miR-144-3p rno-miR-34a-5p rno-miR-499-5p

microRNA set: GO0046676 negative regulation of insulin secretion
